# olfactory behavior

Organism: Homo sapiens
Source: Harmonizome dataset GO Biological Process Annotations 2015
Set type: biological process

The behavior of an organism in response to an odor. (Gene Ontology, GO_0042048)

Genes (7):
CHD7, DRD4, GJB4, GRIN1, SHANK1, UBR3, WFS1

Link: http://amigo.geneontology.org/amigo/term/GO:0042048
